# chondrocyte development

Organism: Canis lupus familiaris
Source: Gene Ontology annotations
Aspect: biological process
Evidence codes: IEA electronic annotation

The process whose specific outcome is the progression of a chondrocyte over time, from its commitment to its mature state. Chondrocyte development does not include the steps involved in committing a chondroblast to a chondrocyte fate.

Genes annotated directly (3):
- BMPR2 (bone morphogenetic protein receptor type 2): involved in, IEA
- SULF1 (sulfatase 1): involved in, IEA
- SULF2 (sulfatase 2): involved in, IEA

Further genes annotated to more specific terms (1):
SOX9

Identifier: GO:0002063
Parent terms: is a cell development; part of chondrocyte differentiation
Child terms with annotated genes: chondrocyte hypertrophy (1); chondrocyte development involved in endochondral bone morphogenesis (1)
